pc12-cells
Homo sapiens, Harmonizome dataset Phosphosite Textmining Biological Term Annotations

Set type: biological term
Association: protein-biological term associations by occurrence of biological term in abstracts of publications describing phosphosite on protein
Measurement: association by text-mining

Genes (163):
ACLY ADAM17 ADRA2A AKT1 ALK AMPH APP ARHGAP33 ARHGDIA ARHGEF7 ASAP1 ATF1 ATF2 BAD BASP1 BCL2L1 BCL2L11 BEX1 BRAF CADPS CAMK2A CAMKK1 CARD9 CDC42BPA CDH13
CDK5 CDK5R1 CFL1 CHUK CREB1 CRK DISC1 DLG4 DNAJC5 DNM1 DYRK1A EGFR EIF2S1 ELK1 FGFR1 FGFR2 FLOT2 FOS FOSB FOXO1 FOXO3 FRS2 GAP43 GEM GOLGA3
GPM6A GRIA1 GRIN2B GSK3A GSK3B GUCY1B1 HES1 HPSE HSF1 HSPB1 HTT IKBKB IRAK1 ITGA3 ITGA4 JUN KALRN KIDINS220 KLC2 KRAS L1CAM LEPR M6PR MAP2K1 MAP3K11
MAPK1 MAPK10 MAPK12 MAPK14 MAPK3 MAPK6 MAPK7 MAPK8 MAPKAPK5 MAPT MARK2 MAX MSN MYB MYL12B MYO5A NACC1 NCAM1 NEDD4L NFKBIA NGEF NGFR NKX2-1 NR4A1 NSF
NTRK1 NTRK2 PA2G4 PDE10A PINK1 PLCB1 PLD1 PPP1CA PPP1R1A PRKACA PRKCD PRKCI PRKN PRPF19 PRPH PTBP1 PTK2B PTPRA PXN RAF1 RARB RASGRF1 RB1 RET RHOA
RIMS1 RPS3 RPS6KA3 RPS6KB1 SGK1 SH2B1 SH3GL2 SHC1 SHC3 SIAH1 SLC18A2 SLC18A3 SNAP25 SNCA SNPH SPRED1 SPRY2 SPTBN1 SRC SRF STAT3 STAT5B STMN1 STX1A STXBP1
SULT4A1 SYN1 SYT1 SYT4 TH THOP1 TIAM2 TLN1 TP53 TRPC6 VCP YAP1 ZYX
